# membrane biogenesis

Organism: Homo sapiens
Source: Gene Ontology annotations
Aspect: biological process
Evidence codes: IMP mutant phenotype; ISS sequence or structural similarity

A cellular process that results in the biosynthesis of constituent macromolecules, assembly, and arrangement of constituent parts of a membrane.

Genes annotated directly (2):
- CLIP3 (CAP-Gly domain containing linker protein 3): involved in, IMP PMID:11854307
- SERINC1 (serine incorporator 1): involved in, ISS

Further genes annotated to more specific terms (61):
ANK3, ANKLE2, ANXA2, BANF1, BROX, CAV1, CAV2, CAV3, CDH2, CHMP1A, CHMP1B, CHMP2A, CHMP2B, CHMP3, CHMP4A, CHMP4B, CHMP4BP1, CHMP4C, CHMP5, CHMP6, CHMP7, DMKN, EMP2, EPHB2, FLOT1,
HDAC3, IL1RAPL1, ILK, IQGAP1, LRCH4, LRP4, MAFB, MIR138-1, NLGN1, NLGN2, NLGN3, NLGN4X, NRXN1, NRXN2, PACSIN2, PEX11A, PEX16, PEX19, PTEN, PTPRD, RCC1, REEP3, REEP4, RFTN1, S100A10,
SIRT2, SPAST, SPTBN1, STX2, STX4, TLCD1, TLCD2, UBE2I, UGCG, VPS4A, VPS4B

Identifier: GO:0044091
Parent terms: is a cellular component biogenesis
Child terms with annotated genes: peroxisome membrane biogenesis (3); membrane assembly (58)
